Gene list: Abetalipoproteinemia
Species: Homo sapiens
Database: Harmonizome dataset DisGeNET Gene-Disease Associations
Description: A hypolipoproteinemia that is characterized by an inablility to fully absorb dietary fats, cholesterol and fat-soluble vitamins, has_physical_basis_in an autosomal recessive disorder of lipid metabolism caused by mutation of the microsomal triglyceride transfer protein that catalyzes the transport of lipids (TRIGLYCERIDES; CHOLESTEROL ESTERS; PHOSPHOLIPIDS) and is required in the secretion of BETA-LIPOPROTEINS (low density lipoproteins or LDL). (Human Disease Ontology, DOID_1386)
Link: https://www.disgenet.org/browser/0/1/0/C0000744
Set type: disease
Association: gene-disease associations curated from genetic association studies
Measurement: genetic association by data aggregation from genome-wide association and other genetic association studies

Genes (61):
ABL1, ABL2, ACTB, ALK, APOB, APOE, BCR, CAD, CBL, CCL2, CD34, CDKN2B, CRLF2, CYP4F22, EBI3, EPHA4, ETV6, EVPL, FABP1, FAM107B, GATA1, GFI1, GPT, HADHA, HADHB,
HIF1A, IL10, IL11, IL18R1, JAK2, JPH3, KCNN4, KMT2A, LDLR, LGALS1, MAP3K1, MPO, MRPL28, MT1B, MTTP, MYB, NOX4, NPM1, NXT1, PANK2, PCSK9, PIK3C2A, PRL, PTP4A3, PTPN1,
SAR1B, SMR3B, SORBS2, SUB1, TEK, TNFRSF11A, TNFRSF11B, TNFSF11, VPS13A, WASF1, XK
